Factor: TRIM28 (tripartite motif containing 28)
Species: Homo sapiens
Database: ChIP-Atlas target genes
Method: ChIP-seq peaks within 1 kb of the transcription start site, averaged over public experiments; at most 1,000 genes are listed

Genes ranked by mean peak score (1000):
KCNJ15 YPEL3 BSDC1 MTRNR2L2 MTRNR2L8 DUSP6 ITGB3BP EFCAB7 ZNF562 GBA1 PDE11A RABGAP1 FEM1C CBX1 NUF2 RBBP5 RPS7 MTF2 SSBP1 PAXBP1 DMAP1 AURKAIP1 SAMD4B LUC7L2 FMC1-LUC7L2
SF3A3 PUM1 STX16 ARHGAP39 FAAH NDUFS7 MED23 BAAT CEP85 NME1-NME2 NME1 COX16 RPS29 YJU2B PEX3 ADAT2 YWHAQ ZNF117 TMEM41A ZNF623 TTLL12 TMEM242 ACYP2 DCP1A EIF2D
RPL27 INTS12 GSTCD RAB37 FMC1 CEP72 PPIG JMJD1C ZMPSTE24 NDUFB3 HYCC2 FRA10AC1 RABGAP1L MRPL44 GDPGP1 CIB1 POLE4 DCAF10 NOS3 DSTYK NPAS4 HMGB1 KMT2A TBC1D19 MAPRE2
ACOX3 SELENOH USPL1 GTF2H2C_2 ZFP30 SKP2 LMBRD2 ZNF426 TRIP4 GTF2H2 SLC24A1 INTS14 TTC32 TRMT44 STX18 GTF2H2C TMEM70 POLR2J3 RPL37 TOP3B DPY19L4 FAM227B DTWD1 DRG2 DNAJC25-GNG10
DNAJC25 PRELID3B PAFAH2 COMMD2 SLC33A1 ATP1A1 ZNF561 POLR3B TOR1AIP1 TFPT PRPF31 RERE ZNF408 ARHGAP1 GSTA4 MRPS31 YTHDC2 UTP3 PPIP5K2 GIN1 CCDC59 RBBP9 CLK4 CAT ALG10B
IPO4 RAD54L2 SLC44A1 FRG1 DNAJB12 SLC25A51 SMARCD2 GTF3C3 REEP3 RPS14 EIF3F VTA1 NMBR SFT2D3 SUPT7L SLC4A1AP GTF2H4 ANKRD54 LSG1 EPS8 INTS5 BCAR3 NSFL1C MRPL40 HIRA
RTTN AP3S2 SMG8 STAT3 REXO4 BMS1 CDK5RAP1 HTR5A ITGA4 TEFM SNIP1 PPP6R1 CAMK1D KDM3A INO80C RNF187 EIF1AD BANF1 SNAP47 TACO1 ORC4 MBD5 ZNF829 ZNF568 TMEM43
CHCHD4 TDP2 ACOT13 SCAND1 COPS7B MRPL21 IGHMBP2 DRAP1 C11orf68 JMJD4 CEP15 WDR74 PSMF1 KANSL3 ILF2 ATP5MC2 USP30 SNX17 EIF2B4 SLX9 IFT56 TATDN3 NSL1 TRUB2 COQ4
TMEM222 RILP NEMF WDR11 SAR1B WDR36 SLC29A2 DUS1L ZBTB45 FAM133B FGFBP3 ATR ZNF571 ZNF540 NBN ZNF391 TSEN15 AKAP10 MTIF2 GALK2 MOB4 MRPL1 CCDC97 C17orf75 IST1
WDR43 GTPBP3 MRPS18C HELQ CD47 MMP7 KLHL20 ZBTB40 ZNF226 TUT1 POLR3E DPP9 GABPB2 SMG5 COPS4 SCNM1 LYSMD1 NOTCH2NLC HSPE1-MOB4 HSPE1 HSPD1 KDM1A TTI2 TMEM68 TGS1
NSA2 GFM2 OTUD7A CCNC DDX18 WDR55 BNIP1 CFAP298-TCP10L CFAP298 ATF7IP MRPL48 CTNNB1 RUVBL1 KIAA1549 SNRPB NDUFAF1 ZSCAN25 CPPED1 RAB30 BTD SEC13 STAU1 MRPS23 NCOA7 MNAT1
POLG NUP54 MAN2C1 CFAP418 TTC4 TPR ODR4 NR1H3 ACP2 ZCCHC4 RMND1 DCPH1 TMEM101 CCNI GTF3C5 NDUFS3 KBTBD4 RPS20 ADPRS MITD1 THAP11 MTBP MRPL13 CHD1L B4GALT7
PRPF18 GMPS COX7A2 SUGCT MPLKIP NOP16 HIGD2A PSRC1 EPRS1 GRPEL2 TPM1 SLTM BRF2 FAM228B MED18 SNRPD1 CCAR2 ZNF609 TIPARP DCLRE1B AP4B1 TSFM ING2 SDHAF3 NAA20
PARP2 METTL9 ALKBH3 SLC35A3 LOC102724265 SF3B6 SERPINB1 PIGW MYO19 SLC39A13 HNRNPD ADRM1 DEFB124 PHIP CASC3 ZSCAN31 COPS2 HUS1 EIF3E TPK1 PSMD3 SESN1 CRKL NCBP3 NECAP2
SMU1 OPA1 CDC73 TRMT2A RANBP1 ZNF292 VIRMA MRPL3 SNRPB2 RAB18 MLEC TGFBR2 LRP6 ALG10 EXO5 PLEKHM3 N4BP2L2 RPL26L1 IFT38 TSLIG3B GORASP2 ZNF280D AGK TTC13 TTLL1
CALCRL MTR CENPV TIGD1 EIF4E2 MAGOH INO80B SACM1L ZNF605 R3HCC1 CCDC88A RBM45 ZSCAN30 PIP4P2 SEC22B AARS2 SNRPE COA6 CEP57L1 CDK19 PIH1D2 NKAPD1 ANKRD40 RPL5 MRPS14
SMG7 TRMT5 SLC38A6 TSGA10 C2orf15 CLTC STOML2 RPS15 ANXA2 HAX1 PRIM2 GFI1B LSM5 CLTB SNRPD3 GUCD1 PDCD6IP KMT2D RNF6 SEC23B PSMD6 BRWD1 DPP8 SUGT1 FAM234A
BANP DDX1 GABPA ATP5PF VPS13B C18orf21 CEP85L CASS4 PPP2R5B ZSCAN22 ZNF76 SMIM13 KRR1 ACTL8 U2SURP NMNAT1 LZIC PUS10 PEX13 MRPL16 C10orf88 NBPF1 CEP120 ITFG2 YTHDF2
PRKAB2 TRAM1 CDIPT MAPK1IP1L HLA-E PRPSAP1 MRPL39 RNF125 NOXA1 ITGAL NFAT5 RBM28 RPS3A ZNG1E DHX16 ZZZ3 SRRM3 RCAN1 NOTCH2NLA MRPS33 GSPT1 CCDC150 ERCC6L2 TARS3 TBL1X
PTPN4 CYP17A1 SLC35B1 WWOX PRMT5 ZNF165 NUP107 GLIPR1L2 ATG101 AAR2 RRN3 TMEM259 SRP9 MRPL19 SDCCAG8 CEP170 FBXO22 LTA4H WDFY1 PCBP2 NSUN4 AMD1 NDFIP1 RPS19 DHTKD1
MEMO1 LRRC37A3 TMED1 SOD2 RALBP1 GNB2 HNRNPA1L2 DGKZ GPAM DNAJC11 SAE1 RABGGTA STX6 CDK12 CYB561D1 XKR7 HEXIM1 MED4 TSC1 ACBD6 SET ZNF846 STC1 ATG4C ZNF770
TMEM65 MTMR6 FAM13A CSTPP1 SLC39A3 ATG5 CREM TM9SF4 EIF2B3 TVP23B ZER1 RIF1 HEATR1 PRAME ZNF3 MRPS15 KAT6A RPS26 WDR70 PHF21A FAIM MTOR ATP5MC3 RPL38 INTS4
P3H4 RAB5C CIZ1 ATXN7L2 LIPA CRBN IQSEC3 LNPEP ALG14 GARS1 RFX7 QRICH1 RESF1 INKA2 DDX20 ZNF527 PRRG2 NOSIP COG2 GEMIN7 FABP6 DCT PPP1R11 EEA1 TMBIM6
FOXJ3 ATAD2 ZMYM5 ABCG1 TMA16 RAP2C ZNG1C MEX3C PPIL3 NIF3L1 FHIP2A INTS2 DISP1 CFAP20 C2CD5 NMRAL1 HMOX2 DDX46 CHMP7 TRMT61B MMACHC CCDC163 SREK1IP1 CWC27 NR1H2
SETD1A RBL1 YBEY MCM3AP MAN2A1 PPIH METTL26 TSPAN10 NPLOC4 ANO8 HIBADH TRDMT1 SENP1 PFKM BAIAP2 ANKRD36 VWA8 RBIS PET117 KAT14 CCDC107 RWDD1 IPO13 DNAJC24 DCDC1
WTAP PSMB7 NEK4 KDM3B TNPO3 CSTF2T TMEM167B SH2B1 HNRNPH1 ZNF827 KNL1 TMBIM1 POLDIP3 ARMH3 SECISBP2L CPLX2 ZNF783 ARL8B RPL29 SLC30A6 LARS2 CCDC174 UQCC6 NOL12 TRAF6
RAG1 UFD1 CDC45 RGPD1 SMIM12 DDX27 AASDH ASNS CBR1 RAD52 DHX8 MRPL42 ZC3HC1 CUL5 ZNF529 PPP6C VRK2 WARS2 RHOT2 THG1L MEGF8 DPYD ZNF518A STRADA NARS1
KCTD5 ABLIM1 HDAC1 ABCA3 TMEM208 FBXL9P RSAD1 ZNF341 ISY1-RAB43 ISY1 THOC5 SELENOT RETSAT NOTCH2NLB WDPCP MDH1 RUNX2 CLUL1 DDX41 METAP1 MFSD8 ABHD18 GOSR1 COIL TNRC6B
PHB2 UCHL5 RO60 NOL11 PSTPIP1 FBXW7 DCP1B GDPD5 PSMA1 DHRS13 PTPRCAP ZSCAN12 LTN1 UIMC1 GOT2 MAD1L1 NDUFC2-KCTD14 NDUFC2 ZNF350 SNX16 PLK3 ZNF286A PARK7 MKRN2 ADAR
TBC1D22A TRAM2 RRP15 RBSN PRMT3 STAT6 ALDH9A1 MIER1 SIRT4 PPP1R8 ZNF212 ANXA2R POFUT3 CLPTM1 C19orf48P ATP5MJ AGGF1 NDUFAB1 UBE2L3 HES3 LRRC59 METTL8 DCAF17 SFSWAP SLC25A53
YJU2 EIF4A2 RGPD2 SNX19 PES1 CELF1 SAMTOR ZNF331 ZC3H6 SCP2 GCFC2 SEC31A MIGA1 DAB1 TSC22D4 STXBP3 ZKSCAN2 POLR1F ZNF398 PPRC1 ZNF461 FKBP5 S100A4 CGGBP1 ASF1A
NOTCH2 CALM1 CDC50A ZNF383 LZTR1 SLC39A6 PRRC2B FIS1 RPL26 TMED2 TIPE1 EXOC2 COXFA4 KCNH1 TBC1D13 OSGEPL1 ARL14EP TYSND1 NUDT15 ZNF335 UBE3B EIF1B RCOR3 ZNF585A SLC38A2
GFM1 XTBD1 WDR47 TBL3 STAT1 SPATA13 UBE2D3 ZNF570 GTF2B VAPB HDAC2 FGD3 HECTD1 TMTC2 NFE2L2 FNTB CCNG2 AP1G1 SPHK2 RPL18 HEMK1 CCNL1 AHCYL1 ZDHHC6 VTI1A
SERBP1 EIF5A2 ZNF302 ZZEF1 SIRT6 CYB5D2 ANKRD24 VPS13D RPL22 CRLF3 MRPL38 RFXANK BORCS8 RAB11A SYPL1 WDR24 NDUFA6 ING3 CALM2 PSMD11 MRPL45 ZNF25 SASS6 APEH KDM5C
EEFSEC BRIX1 ZNF569 THOC3 NUP214 CLASP2 ZNF510 ADNP GTPBP10 UBOX5 FASTKD5 TADA1 ZBTB20 GOSR2 ANGEL1 TTC14 HIF1AN TBPL1 UGCG PIK3R1 ZW10 YAP1 MGST3 PDCD2 NUTF2
CENPT SCYL3 CEP41 PSMG1 PPA2 LIG4 H4C8 SRFBP1 FAM25EP PIKFYVE PDE8A VAMP4 RPS12 HARS2 HARS1 OGT RPA2 EDC4 ZNF839 APRT ZNF44 SRSF11 MAML1 MRPL58 TRNAU1AP
EIF2S1 ATP6V1D POLR3A KLHDC10 ST6GAL1 TMEM128 ZNF28 CYP4V2 VPS72 KANSL1 ZNHIT6 PEMT MKNK1 WASHC2C GOLGA3 YWHAB INO80D RINT1 INTS15 RHOT1 RABEP1 CYREN USO1 CSDE1 RPL6
TTC21B COMMD1 TINF2 TRMO SNX5 MGME1 RPS13 YARS2 GDAP1 USP3 TMEM116 ERP29 EFHD1 GNAL OTUD7B LANCL2 TRPC4AP ANKRD36C TUBGCP3 ARAP1 METTL18 FIRRM SNX12 DQX1 ARK2N
CYB5R4 CLPB TXLNB RPTOR CYP20A1 CYB561A3 RANBP2 TMEM138 DNAJB2 MDC1 PNPO MTRES1 ZBTB6 DYNLT2 ERMARD CCNT1 TMEM183A TCAF2 YARS1 S100PBP HMGN4 ZFP91 PPP4R3B DNAJC16 STMP1
PCYOX1 BRPF1 MARCHF7 SLC25A28 ZNF554 ABHD13 CEP164 TAS1R1 NOL9 IRF9 PCID2 CUL4A RNF146 PPOX CNTRL BRWD3 SIKE1 SMAP2 PSMB2 CD55 TOMM22 ZNG1F PDXDC1 ZNF670 AQR
